CENPA (centromere protein A)
Homo sapiens, ChEA3 tissue library, endocrine glands

Content: genes co-expressed with the factor in samples of this tissue

Co-expressed genes (300):
CCNB1, CKAP2, CDKN3, CDCA3, CKAP2L, KPNA2, HMMR, CDK1, UBE2T, NUF2, DLGAP5, HNRNPA1P59, UBE2C, ATP5MC1P4, TROAP, RUMY1, RUMY4, PBK, HMGB1P16, AURKB, DSCC1, CCNB2, NAT1, RP11-512F24.1, PRR9,
KIF4B, HNRNPDP1, CROCCP1, RP11-54D18.4, RP4-566D2.1, CDC42P3, KIF4A, MAD2L1, CENPE, HMGB2, HSPA8P4, CKS1B, RP11-561C5.4, RP11-445P17.5, ZNF807P, RPS26P52, HMGB2P1, NEIL3, C18orf54, VDAC3P1, RPL7AP57, AC002069.5, PTTG3P, AC009963.6, RPL21P65,
RPL21P112, MMP21, KIR2DP1, ALG1L10P, RP11-611O2.2, RAD1P1, PLK1, RP4-761I2.5, RP11-219I21.1, OR4K3, RP11-38G5.3, RPL6P9, HNRNPA1P64, KRT18P61, RPS20P21, BTF3P4, OR52A4P, RPL37P25, RPL31P35, KLF3P1, PKP4P1, CTB-2L9.1, RPL5P26, DNAJA1P2, RHOXF1P3,
GCSHP4, RP11-734E19.1, NUSAP1, SNRPEP3, ALG1L11P, RP3-455H14.1, PDCL3P1, TMPRSS11A, RP11-719L21.1, SMIM18, RP11-23B7.4, SLC9B1P3, RP11-489C13.1, RPL23AP89, RP1-6P5.2, RPS27P26, RP11-129H15.1, RP11-182N22.7, AC007899.3, RP11-363I22.3, RPL21P116, BTF3P5, RPL30P5, AC004066.2, DYNLL1P2,
NUFIP1P1, RPL31P3, RP11-810D13.1, RP11-3K24.2, MZT1, RP11-778J16.2, RP11-93L14.1, SNRPEP5, ADIPOR1P2, ATP6V0E1P2, PPIAP10, RP11-402L1.12, RPA2P3, CCT5P2, AC105402.3, CTC-463N11.1, ZKSCAN4, RPS20P24, RP11-489M13.1, RPL22P22, C1DP5, HCRTR2, RP1-273G13.2, RP1-49C23.1, TBC1D3JP,
RPS12P23, HMGN2P31, RPSAP27, RP11-395L14.17, XXBAC-BPG34I8.3, RPL12P19, PHB1P8, RBISP2, RP13-88F20.1, VPS26AP1, RPLP1P13, GAPDHP27, RP11-697H10.1, KB-1247B1.1, BIRC5, RP11-166N6.3, AC010894.4, AC097711.1, RPL7AP15, RPL7L1P8, PSRC1, RP5-1174J21.2, PIGFP1, ATP5PBP3, AC007618.3,
PABPC1P8, RPS10P20, VDAC1P2, SLC24A5, EPCIP, S100Z, RP11-841C19.1, RP11-597K23.1, CCNA2, NCAPG, RPL21P2, LSM3P2, AC006116.13, ADAM1A, AKNAD1, TOX4P1, OR7E125P, RP11-332O19.2, SETSIP, OR4A49P, POLQ, AC016549.1, CTC-458A3.1, RP11-51F16.9, NF1P9,
CKS2, TRIM59, NCAPH, CTC-209L16.1, RP11-744D14.1, LIN9, CENPF, TOMM20L, IGLV5-52, KIF23, RPSAP39, NCAPGP2, CIB4, KIF15, RP11-417L14.1, CTD-3131K8.1, PDCL3P5, TEX56P, AP000866.1, METAP1D, NACAP5, PHF19, HMGN2P35, RPL7P46, NACAP8,
RPL23AP47, LRR1, TMSB15A, RPL23AP20, AC005795.1, RP11-488L18.1, ASPM, EIF4A2P1, RPL34P26, RP11-54D18.2, HSPA8P18, RPS24P6, NLRP13, RP11-488C13.1, ART1, SRR, CENPU, HNRNPA1P44, MIS18BP1, CDCA8, KIF20A, RP11-214N15.5, MAGEA4, AC013404.1, RNF216P1,
KIFC1, RP3-382I10.7, DDX39A, SMAGP, RPL7P27, TMA16P1, CDCA2, VSNL1, CTD-2193P3.1, PSMC1P8, CACYBPP1, RP11-731J8.1, RPL35P3, HMGN2P20, RPL36AP21, CYP4A11, PIMREG, RPL13AP23, OIP5, CDC45, RP11-20L24.1, AC007238.1, RP4-796I17.5, RP11-317N8.4, RP11-777B9.1,
RP11-165N19.2, SPATA3, HJURP, RUMY3, ZNF582, RALYL, RPL5P20, ZWINT, RP11-697N18.1, AC243687.1, RP11-612J15.3, JPT1, BARD1, RP11-401E9.3, TPT1P6, ATP8B3, FAM86MP, RP3-477M7.5, TMEM14A, NANOGP8, PRC1, RP11-58A11.2, TMA16P2, TYMS, RPL21P3,
HNRNPA1P45, RP11-83J16.3, SPDL1, AC013429.5, GTF2IP23, RP3-445O10.1, CENPW, ZWILCH, LDHAP5, PRIM1, PTPRVP, ALOX12P1, CTB-134H23.2, NPM1P41, MXD3, TOP2A, CCNF, IL1R2, TIMCCP1, GOLGA6L10, SKA2, SASS6, KIF14, AMY2A, OSTCP4
